Gene set: Anxiety neurosis (finding)
Species: Homo sapiens
Database: Enrichr library DisGeNET
Set type: genes associated with a disease
Resource: https://www.disgenet.org

Genes (52):
- CHRNA5 (cholinergic receptor nicotinic alpha 5 subunit)
- IL1A (interleukin 1 alpha)
- CRP (C-reactive protein)
- MIR34A (microRNA 34a)
- GABRA2 (gamma-aminobutyric acid type A receptor subunit alpha2)
- CNR1 (cannabinoid receptor 1)
- DRD2 (dopamine receptor D2)
- SLC6A3 (solute carrier family 6 member 3)
- MECP2 (methyl-CpG binding protein 2)
- ACHE (acetylcholinesterase (Yt blood group))
- MT-ND2 (mitochondrially encoded NADH dehydrogenase 2)
- MT-ND6 (mitochondrially encoded NADH dehydrogenase 6)
- TNF (tumor necrosis factor)
- MT-CO2 (mitochondrially encoded cytochrome c oxidase II)
- NPS (neuropeptide S)
- MIF (macrophage migration inhibitory factor)
- GDE1 (glycerophosphodiester phosphodiesterase 1)
- NFKB2 (nuclear factor kappa B subunit 2)
- ADORA2A (adenosine A2a receptor)
- CRHR2 (corticotropin releasing hormone receptor 2)
- EDNRA (endothelin receptor type A)
- NPY (neuropeptide Y)
- IFNA2 (interferon alpha 2)
- CHRNB2 (cholinergic receptor nicotinic beta 2 subunit)
- EOMES (eomesodermin)
- DIXDC1 (DIX domain containing 1)
- GRM8 (glutamate metabotropic receptor 8)
- SLC6A4 (solute carrier family 6 member 4)
- CRH (corticotropin releasing hormone)
- MDK (midkine)
- RAI1 (retinoic acid induced 1)
- NPY1R (neuropeptide Y receptor Y1)
- PAM (peptidylglycine alpha-amidating monooxygenase)
- GLO1 (glyoxalase I)
- FOS (Fos proto-oncogene, AP-1 transcription factor subunit)
- CARTPT (CART prepropeptide)
- FMR1 (fragile X messenger ribonucleoprotein 1)
- HTR7 (5-hydroxytryptamine receptor 7)
- IL1R2 (interleukin 1 receptor type 2)
- CRHR1 (corticotropin releasing hormone receptor 1)
- OXT (oxytocin/neurophysin I prepropeptide)
- GNB1 (G protein subunit beta 1)
- APP (amyloid beta precursor protein)
- SERPINA1 (serpin family A member 1)
- SHANK1 (SH3 and multiple ankyrin repeat domains 1)
- MAGI2 (membrane associated guanylate kinase, WW and PDZ domain containing 2)
- WNT4 (Wnt family member 4)
- PON1 (paraoxonase 1)
- UCN (urocortin)
- DNMT1 (DNA methyltransferase 1)
- GTF2I (general transcription factor IIi)
- BDNF (brain derived neurotrophic factor)
